# CD8 T Cell memory - Bone Marrow

Organism: Homo sapiens
Source: Enrichr library HuBMAP ASCTplusB augmented 2022
Set type: marker genes of a cell type
Resource: https://hubmapconsortium.github.io/ccf-asct-reporter/

Genes (106):
CTD-2010I16.1, ZNF831, SERPINA1, PP2D1, ITGA1, CCL4, CD2, ANKRD61, SGK1, PHB1P9, XCL2, KLRB1, GRAP2, ATP5PDP4, HBA1, SLC10A1, MS4A1, CD8A, FGFBP2, ACTG1P3, IGLV1-51, CD3D, NONOP2, TATDN2P2, PDZD8,
FCGR2C, GZMH, KRT8P46, ZAP70, GZMB, FCRL3, C3AR1, TRAC, TRGV4, CD5, HBA2, TRAT1, CD7, RP11-848G14.5, SPOCK2, GIMAP5, CXorf65, GNLY, GZMA, RP11-767N6.2, SH2D1A, TSSK4, DDX18P1, LCK, CCDC17,
NAP1L4P1, GIMAP4, CD247, IPCEF1, RP11-495P10.10, FCRL6, CST7, EOMES, SSH1, CXCR6, PRPS1P2, UBASH3A, FCGR3A, TRDC, CD3E, TUBB1, S1PR5, PVRIG, SIRPG, STX16-NPEPL1, TRGC2, RP11-188C12.2, PRF1, LRRC37A15P, RP11-274B21.1,
IL10RA, CD8B, IL18RAP, SP140, SH2D1B, TMPPE, CRIP1, DOK2, ZNF460, KLRF1, RASGRP1, GZMM, CX3CR1, DTHD1, GZMK, BCL11B, BCL6, TRBC1, ITGAM, TIGIT, SPATA31G1, KLRC4-KLRK1, IL2RB, ITSN1, CD6,
NELL2, GCNT7, GRK5, ICOS, C5orf58, TBX21
